Relations of Homo sapiens NDRG1 in curated interaction databases, through Pathway Commons

NDRG1 interacts with ACOT7 (BioGRID) [PMID 22863883]; ACSL3 (IntAct/BioGRID/HPRD) [PMID 17220478]; ACTG1 (IntAct/BioGRID/HPRD) [PMID 17220478]; AK6 (IntAct) [PMID 25416956]; ANXA5 (BioGRID) [PMID 22939629]; AP1M2 (IntAct/BioGRID/HPRD) [PMID 17220478]; AP2M1 (IntAct/BioGRID/HPRD) [PMID 17220478]; APBB1 (IntAct) [PMID 24284412]; APOA1 (BioGRID) [PMID 15922294]; APOA2 (BioGRID) [PMID 15922294]; AR (BioGRID) [PMID 35785414]; ARF6 (BioGRID) [PMID 34079125]; ARL4D (IntAct/BioGRID/HPRD) [PMID 16169070]; ATP1A1 (IntAct/BioGRID/HPRD) [PMID 17220478, 35271311]; ATP1B1 (BioGRID) [PMID 33961781]; ATP1B3 (BioGRID) [PMID 33961781]; BAP1 (BioGRID) [PMID 35446349]; BCL2 (HPRD) [PMID 12019168]; BCL2L11 (BioGRID) [PMID 19622774]; C11orf52 (BioGRID) [PMID 34079125]; C2orf73 (BioGRID) [PMID 33961781]; CANX (IntAct/BioGRID/HPRD) [PMID 17220478]; CAV1 (BioGRID) [PMID 34079125]; CCDC22 (BioGRID) [PMID 26344197]; CCR1 (BioGRID) [PMID 33961781].
NDRG1 interacts with CDH1 (IntAct/BioGRID/HPRD) [PMID 17220478, 17786215, 25468996]; CDK15 (IntAct/BioGRID) [PMID 28514442, 33961781]; CEP19 (BioGRID) [PMID 33961781]; CERS3 (BioGRID) [PMID 33961781]; CFTR (IntAct) [PMID 36012204]; CLIC4 (BioGRID) [PMID 26344197]; CLNS1A (BioGRID) [PMID 22939629]; CLTC (IntAct/BioGRID/HPRD) [PMID 17220478]; CNDP2 (IntAct/BioGRID/HPRD) [PMID 17220478]; COL10A1 (BioGRID) [PMID 33961781]; COPB2 (IntAct/BioGRID/HPRD) [PMID 17220478]; CRCP (BioGRID) [PMID 33961781]; CSTPP1 (IntAct) [PMID 32814053]; CTBP2 (BioGRID) [PMID 30585266]; CTNNB1 (IntAct/BioGRID/HPRD) [PMID 17220478]; CUL2 (BioGRID) [PMID 19622774]; CUL4A (BioGRID) [PMID 30945288]; DARS1 (IntAct/BioGRID) [PMID 17220478]; DCLRE1B (IntAct) [PMID 32814053]; DDX1 (IntAct/BioGRID/HPRD) [PMID 17220478]; DDX39B (BioGRID) [PMID 22863883]; DDX5 (IntAct/BioGRID/HPRD) [PMID 17220478]; DHX15 (BioGRID) [PMID 26344197]; DLST (IntAct/BioGRID/HPRD) [PMID 17220478]; DNAJB6 (BioGRID) [PMID 33961781].
NDRG1 interacts with DPP3 (BioGRID) [PMID 22863883]; DYNC1I2 (BioGRID) [PMID 28718761]; EED (BioGRID) [PMID 24457600]; EEF1G (IntAct/BioGRID/HPRD) [PMID 17220478]; EEF2 (IntAct/BioGRID/HPRD) [PMID 17220478]; EIF2S3 (IntAct/BioGRID/HPRD) [PMID 17220478]; EIF3E (IntAct/BioGRID/HPRD) [PMID 17220478]; EIF4H (BioGRID) [PMID 22863883]; ERBB3 (BioGRID) [PMID 27793840]; ETS2 (IntAct) [PMID 35914814]; EWSR1 (IntAct/BioGRID/HPRD) [PMID 17220478]; EZR (IntAct/BioGRID) [PMID 29568061]; FASN (IntAct/BioGRID/HPRD) [PMID 17220478]; FGF12 (BioGRID) [PMID 33961781]; FOXD4L6 (IntAct) [PMID 32814053]; FTO (BioGRID) [PMID 22863883]; FXYD1 (IntAct/BioGRID) [PMID 28514442, 33961781]; FXYD3 (BioGRID) [PMID 33961781]; G6PD (BioGRID) [PMID 26344197]; GART (BioGRID) [PMID 26344197]; GOLGA2 (BioGRID) [PMID 33961781]; GOT1 (BioGRID) [PMID 33961781]; GSK3B (BioGRID) [PMID 26359353]; GSR (BioGRID) [PMID 22863883]; HIP1R (BioGRID) [PMID 26344197].
NDRG1 interacts with HNF4A (BIND) [PMID 14988562]; HNRNPF (IntAct/BioGRID/HPRD) [PMID 17220478]; HNRNPH1 (IntAct/BioGRID/HPRD) [PMID 17220478]; HNRNPL (BioGRID) [PMID 28611215]; HNRNPU (IntAct/BioGRID/HPRD) [PMID 17220478]; HOXC5 (BioGRID) [PMID 33961781]; HRAS (IntAct/BioGRID) [PMID 30194290]; HSD17B4 (IntAct/BioGRID/HPRD) [PMID 17220478]; HSP90AA1 (IntAct/BioGRID/HPRD) [PMID 17220478, 19682504]; HSPA4 (BioGRID) [PMID 19622774]; HSPA5 (IntAct/BioGRID/HPRD) [PMID 17220478]; HTRA4 (IntAct/BioGRID) [PMID 31470122]; HULC (BioGRID) [PMID 32572027]; IGBP1 (BioGRID) [PMID 22939629]; ILF3 (IntAct/BioGRID/HPRD) [PMID 17220478]; KCNK3 (IntAct) [PMID 36012204]; KIF5B (IntAct/BioGRID/HPRD) [PMID 17220478]; KLF2 (HPRD) [PMID 17220478]; KRAS (IntAct/BioGRID) [PMID 30194290, 34079125]; KYNU (BioGRID) [PMID 22863883]; LAMP1 (IntAct/BioGRID) [PMID 29568061, 34079125]; LAMTOR1 (BioGRID) [PMID 34079125]; LDHA (IntAct/BioGRID/HPRD) [PMID 17220478, 22863883]; LDHAL6B (IntAct) [PMID 32814053]; LYN (BioGRID) [PMID 34079125].
NDRG1 interacts with MAOA (IntAct/BioGRID/HPRD) [PMID 17220478]; MARCKS (BioGRID) [PMID 34079125]; MBNL1 (BioGRID) [PMID 33961781]; MED28 (IntAct) [PMID 32814053]; MLH1 (IntAct/BioGRID) [PMID 20706999]; MME (IntAct/BioGRID/HPRD) [PMID 17220478]; MSRB2 (IntAct) [PMID 32814053]; MVD (BioGRID) [PMID 22863883]; MYC (BioGRID) [PMID 12962147, 28456659]; MYLK4 (IntAct/BioGRID) [PMID 32707033]; NAA11 (BioGRID) [PMID 33961781]; NAA40 (BioGRID) [PMID 33916271]; NAA50 (BioGRID) [PMID 26344197]; NAMPT (BioGRID) [PMID 22863883]; NCL (IntAct/BioGRID/HPRD) [PMID 17220478]; NDRG2 (IntAct/BioGRID) [PMID 26186194, 28514442, 33961781]; NIF3L1 (BioGRID) [PMID 26344197]; NR4A1 (BioGRID) [PMID 26359353]; NRAS (IntAct/BioGRID) [PMID 30194290]; NRSN1 (BioGRID) [PMID 33961781]; NTMT1 (BioGRID) [PMID 26344197]; NTNG1 (BioGRID) [PMID 33961781]; OCLN (BioGRID) [PMID 34079125]; OPTN (BioGRID) [PMID 33961781]; OR2A4 (BioGRID) [PMID 33961781].
NDRG1 interacts with OSGEP (BioGRID) [PMID 33961781]; PABPC1 (IntAct/BioGRID/HPRD) [PMID 17220478]; PDE4DIP (IntAct/BioGRID) [PMID 28514442, 33961781]; PEPD (BioGRID) [PMID 22863883]; PGD (BioGRID) [PMID 22863883]; PHYHIP (IntAct/BioGRID/HPRD) [PMID 16169070]; PINK1 (BioGRID) [PMID 33961781]; PKM (IntAct/BioGRID/HPRD) [PMID 17220478]; PPM1F (BioGRID) [PMID 30863499]; PPP2R2A (IntAct/BioGRID/HPRD) [PMID 17220478]; PPP2R2B (BioGRID) [PMID 33961781]; PRKACA (HPRD) [PMID 17220478]; PRKCB (IntAct/BioGRID) [PMID 31980649]; PRKN (BioGRID) [PMID 35256949, 35509820]; PSMC2 (IntAct/BioGRID/HPRD) [PMID 17220478]; PSMC3 (IntAct/BioGRID/HPRD) [PMID 17220478]; PSMD2 (IntAct/BioGRID/HPRD) [PMID 17220478]; RAB11A (BioGRID) [PMID 34079125, 37232246]; RAB2A (BioGRID) [PMID 34079125]; RAB35 (BioGRID) [PMID 34079125]; RAB4A (IntAct/BioGRID) [PMID 17786215, 28776325]; RAB5A (IntAct/BioGRID) [PMID 31980649, 34079125]; RAB9A (BioGRID) [PMID 34079125]; RABAC1 (BioGRID) [PMID 23068607]; RAC3 (BioGRID) [PMID 31871319].
NDRG1 interacts with RFFL (BioGRID) [PMID 30659120]; RHOB (BioGRID) [PMID 31871319, 34079125]; RHOF (BioGRID) [PMID 31871319]; RHOG (BioGRID) [PMID 31871319]; RHOJ (BioGRID) [PMID 31871319]; RHOQ (BioGRID) [PMID 31871319]; RNF111 (IntAct) [PMID 32814053]; RPL24 (IntAct/BioGRID) [PMID 17220478]; RPL3 (IntAct/BioGRID/HPRD) [PMID 17220478]; RPL35A (BioGRID) [PMID 33961781]; RPL4 (IntAct/BioGRID/HPRD) [PMID 17220478]; RPN2 (IntAct/BioGRID/HPRD) [PMID 17220478]; RPS16 (IntAct/BioGRID/HPRD) [PMID 17220478]; RPS20 (IntAct/BioGRID/HPRD) [PMID 17220478]; RPS26 (IntAct/BioGRID/HPRD) [PMID 17220478]; RPS3 (IntAct/BioGRID) [PMID 17220478]; RPS6 (IntAct/BioGRID/HPRD) [PMID 17220478]; RPS8 (IntAct/BioGRID/HPRD) [PMID 17220478]; RPS9 (IntAct/BioGRID) [PMID 17220478]; RTCB (BioGRID) [PMID 26344197]; RTN1 (BioGRID) [PMID 15922294]; RUVBL2 (IntAct/BioGRID/HPRD) [PMID 17220478]; RYBP (IntAct) [PMID 32814053]; S100B (BioGRID/HPRD) [PMID 12493777]; S1PR2 (IntAct/BioGRID) [PMID 28514442, 33961781].
NDRG1 interacts with SAP30 (IntAct) [PMID 32814053]; SEC23A (IntAct/BioGRID/HPRD) [PMID 17220478]; SGK1 (BioGRID) [PMID 19402821]; SH2D3C (IntAct/BioGRID) [PMID 31980649]; SH2D4A (BioGRID) [PMID 26344197]; SHMT2 (IntAct/BioGRID/HPRD) [PMID 17220478]; SINHCAF (IntAct/BioGRID) [PMID 28514442, 33961781]; SKP2 (BioGRID) [PMID 28456659]; SLC25A6 (IntAct/BioGRID) [PMID 17220478]; SLC7A5 (BioGRID) [PMID 35271311]; SPAG8 (IntAct) [PMID 32814053]; SPAG9 (BioGRID) [PMID 22939629]; SPATA2L (IntAct) [PMID 32814053]; SRRT (BioGRID) [PMID 33961781]; SSBP2 (BioGRID) [PMID 33961781]; SSUH2 (BioGRID) [PMID 33961781]; ST6GALNAC6 (BioGRID) [PMID 33961781]; STX17 (BioGRID) [PMID 33961781]; STX4 (BioGRID) [PMID 34079125]; STX6 (BioGRID) [PMID 34079125]; STX7 (BioGRID) [PMID 34079125]; SUZ12 (BioGRID) [PMID 24457600]; TAF9 (BioGRID) [PMID 25416956]; TARDBP (BioGRID) [PMID 26344197]; TARS1 (IntAct/BioGRID/HPRD) [PMID 17220478].
NDRG1 interacts with TENT5C (BioGRID) [PMID 32963011]; TGOLN2 (IntAct/BioGRID) [PMID 29568061]; THUMPD1 (BioGRID) [PMID 26344197]; TIMM13 (BioGRID) [PMID 26344197]; TIMMDC1 (BioGRID) [PMID 33961781]; TLE3 (IntAct/BioGRID/HPRD) [PMID 17220478]; TMEM17 (IntAct/BioGRID) [PMID 26638075]; TRIM25 (BioGRID) [PMID 29117863]; TRIM67 (BioGRID) [PMID 36215168]; TSG101 (BioGRID) [PMID 26344197]; TTC33 (IntAct) [PMID 32814053]; UFM1 (BioGRID) [PMID 26344197]; UGT2A1 (HPRD) [PMID 17220478]; UPF1 (IntAct/BioGRID/HPRD) [PMID 17220478]; USP14 (BioGRID) [PMID 26344197]; VCP (IntAct/BioGRID/HPRD) [PMID 17220478, 35562734]; WASHC3 (BioGRID) [PMID 33961781]; WIF1 (BioGRID) [PMID 33961781]; XPO1 (BioGRID) [PMID 26344197]; XRCC5 (HPRD) [PMID 17220478]; XRCC6 (IntAct/BioGRID) [PMID 17220478]; YAP1 (BioGRID) [PMID 27684187]; YWHAG (IntAct/BioGRID) [PMID 17353931, 36931259]; YWHAH (IntAct/BioGRID) [PMID 28514442, 33961781, 36931259]; ZBTB38 (BioGRID) [PMID 29490077].
NDRG1 interacts with ZFPL1 (BioGRID) [PMID 34079125]; ZMAT2 (IntAct) [PMID 32814053]; ZNF155 (HPRD) [PMID 17220478]; ZRANB1 (BioGRID) [PMID 35944360].